Organism: Mus musculus
Source: Alliance of Genome Resources disease annotations
Evidence codes: IEA electronic annotation

Associated genes (1):
- Pacs1 (phosphofurin acidic cluster sorting protein 1): implicated via orthology, IEA based on PACS1 (Hsa)

Disease: Schuurs-Hoeijmakers syndrome
An autosomal dominant intellectual developmental disorder that has material basis in an autosomal dominant mutation of the PACS1 gene on chromosome 11q13.1-q13.2.
Identifier: DOID:0070047
Synonyms: autosomal dominant intellectual developmental disorder 17; autosomal dominant mental retardation 17; MRD17; PACS1-RELATED CONDITION; SHMS
Parent terms: is a autosomal dominant intellectual developmental disorder; is a syndrome
